# LINC01341

Organism: Homo sapiens
Source: Enrichr library lncHUB lncRNA Co-Expression
Set type: genes whose expression correlates most with the named gene across public RNA-seq samples
Resource: https://amp.pharm.mssm.edu/lnchub/

Genes (100):
CSF3R PRSS57 PPP2R3B RAB37 RNASEH2B RHBDL1 CLASRP PSMB11 PITHD1 USP20 PTCRA CTSV ZAP70 TUBGCP6 POLG2 TBC1D10C TMC8 NPIPB4 CLK3 C3orf62 FOXN1 RBM5 SYTL1 CALML3 PARVG
TMIGD2 NPIPA2 SLCO5A1 CCDC171 NPIPB9 ZNF439 TEPSIN CLEC1A NFATC3 TTC24 NEURL2 ACAP1 ATP6AP1L UBA7 NPIPB3 CARMIL2 AKAP17A ADA NPIPB11 TRAPPC12 SFI1 SNRNP70 PIDD1 CBFA2T3 CCDC57
NPIPB5 KRT32 NPIPB12 GMFG QTGAL MIGA2 TRAF3IP3 ZBTB48 SEC31B CCL19 ZNF692 LRTM2 CHKB TSSK3 D2HGDH TBATA FAM240C SEPTIN6 NPIPB2 ATG16L2 HEMK1 C14orf93 AGAP5 RASGRP2 NPIPB8
ARMH1 GUCY2F AGAP6 AGAP4 LAT CD3D FAM229A ACCS DCDC2C C4orf50 PRMT7 BEND5 FAM193B CXorf65 NPIPB6 ZNF276 DEF6 RUFY4 EME2 NPIPB13 CCL25 SPN FAM95C CERKL CDAN1
